positive regulation of organelle assembly
Xenopus tropicalis, Gene Ontology annotations

Any process that activates or increases the frequency, rate or extent of organelle assembly.

Identifier: GO:1902117
Synonyms: up regulation of organelle assembly; up-regulation of organelle assembly; upregulation of organelle assembly
Parent terms: is a positive regulation of organelle organization; is a positive regulation of cellular component biogenesis; is a regulation of organelle assembly
Regulates: positively regulates organelle assembly
Child terms with annotated genes: positive regulation of cytoplasmic mRNA processing body assembly (3); positive regulation of cilium assembly (4); positive regulation of centriole replication (3); positive regulation of extracellular exosome assembly (1); positive regulation of autophagosome assembly (4)
Aspect: biological process
Evidence codes: IEA electronic annotation

Genes annotated directly (2):
- cep120 (centrosomal protein 120kDa): acts upstream of or within, IEA
- cpap (centrosome assembly and centriole elongation protein): acts upstream of or within, IEA

Further genes annotated to more specific terms (13):
- atg2a (autophagy related 2A)
- cnot1 (CCR4-NOT transcription complex subunit 1)
- entr1 (endosome associated trafficking regulator 1)
- pan2 (poly(A) specific ribonuclease subunit PAN2)
- pan3 (poly(A) specific ribonuclease subunit PAN3)
- plk4 (polo like kinase 4)
- ppp1r35 (protein phosphatase 1 regulatory subunit 35)
- rab3gap1 (RAB3 GTPase activating protein catalytic subunit 1)
- rabl3 (RAB, member of RAS oncogene family-like 3)
- sdc1 (syndecan 1)
- snx30 (sorting nexin family member 30)
- snx4 (sorting nexin 4)
- tapt1 (transmembrane anterior posterior transformation 1)
